Organism: Homo sapiens
Source: Harmonizome dataset GeneRIF Biological Term Annotations
Set type: biological term
Association: gene-biological term associations from literature-supported statements describing functions of genes
Measurement: association by literature curation

Genes (1392):
KRT5, CALCA, CTAG1B, TTLL5, CHM, GLP1R, CNTF, FAS, CDC25C, SFTPA1, CR2, CALR, SMUG1, NEDD9, GSK3B, SUMO3, ART3, PAX3, GLRA1, FLT3, CASR, CLU, GHRL, FPR2, GAGE1,
PIWIL2, LAMP2, VWA1, YBX1, GNRH1, PAK2, FGFR1, HIF1A, DKK1, EPHX1, SNCB, HLA-B, CDH4, CEBPB, SLC45A3, TRPM8, XRCC1, PRDX1, PAPPA, FANCA, CDH3, PARK7, GPER1, GPT, APP,
MIR210, HOXC6, SERPINE1, TFPI2, SLC4A1, COX5A, DPYD, MMP10, CLLU1, ADAM17, PDIA3, IL4, TEK, PBK, ECRG4, AKAP4, TIMP2, MIR182, GSK3A, CST3, VKORC1, LAT2, CEACAM7, SMARCB1, PTGS1,
HOXB13, AHSG, LOX, COL17A1, SATB2, FCGBP, ANXA2, WIF1, SCARB1, ENG, PRKCB, RNU6-1, CDH17, HOXC8, RUNX2, ABL1, GJA4, COTL1, CAB39L, PTH, MIR181A2, ROCK1, LRRK2, SERPINA1, MKI67,
TG, TRPV6, PECAM1, ALOX12, CASP1, IGFBP7, SOCS6, NFKB1, ITGA4, CD276, OPRK1, ARG1, CHGB, TFE3, APOE, LGALS9, ICAM3, VNN1, TUSC2, FGF9, MAP3K7, SUMO2, RASD2, TYRP1, HP,
SQSTM1, PTP4A1, FABP3, RUNX1T1, LEPQTL1, DPP4, EZR, HSD3B1, NOTCH4, TNFRSF10A, ADD1, TNFAIP3, DNAAF4, PHETA2, CACNA1B, COCH, MFF, MIR204, IRF3, ABCA3, KRT14, POLK, PRAME, UTS2, FAT4,
GNL3, ARNT2, OCA2, HSPB1, HNRNPA1, RPA1, SCGB3A1, GUCY2C, HLA-DQB1, PGR, CYBB, NGF, PRKAA1, S100A1, POLR1H, DLAT, HBD, SERPINC1, PLPP5, SPAG11B, CSF2RA, RAP1GDS1, MAP1LC3B, WRN, AKT1,
SELE, LDLR, CCR3, MYCN, DDX17, FGG, DRD4, SLC22A5, FXR1, TPMT, GNMT, NPTXR, HSPA5, POSTN, PTGER2, CDCP1, HBB, NPY, PLD1, LIPA, TACSTD2, BCLAF1, CD27, LEPR, IGF2R,
CSF3R, TSHR, VHL, VOPP1, PTGDS, LGALS1, ETV6, CYP2C9, FGF2, ACD, POT1, IL6R, HRK, CUBN, PIAS3, CTNNAL1, GLUL, CD46, CLVS1, MPG, SEMA4D, SCUBE1, CKBE, PARP1, DBH,
CEP55, HCN4, ICOS, HEPH, KIF20A, ME2, ADORA2A, GBA1, PZP, MAML2, ABCG2, HDAC5, PNLIP, UIMC1, LGALS3, SOD1, KISS1R, APOBEC3G, PON1, SURF1, ENTPD1, CD28, IL33R, PRDX2, KCNQ2,
PTX3, COMT, OGG1, CYLD, HMGB1, TSC2, NFKBIA, PMEL, PLOD3, GRIN2B, TMED1, ACE, PIN1, IL1B, PHYH, LAG3, FGF23, CCNA2, IL21, NF2, CYP2A6, PHETA1, TTN, COL18A1, PLAUR,
CTLA4, FCGRT, HELLS, NR5A1, MYC, RIPK2, APOA5, MRTFB, HTATIP2, MRTFA, IGH, BNIP3, HRAS, S100A8, RBPJ, FLG, CP, NPPB, ABCC8, CAPG, TOMM70, ACYP2, WFDC2, LPL, VLDLR,
PRSS2, CYP1B1, AKR1D1, ARL6IP5, ID4, ANGPTL4, ADAM12, STK3, SALL4, SLC26A3, GIT1, PRKCA, DOCK8, KLK4, HMHB1, ADRA2A, TREX1, NLK, RALA, MDM4, HSP90AB1, FCGR3A, EIF2S1, HBE1, PIWIL1,
SPAG16, HTT, SCGB1A1, IFNL1, MAPK1, CDKN2A, TNFAIP8, RLN3, NF1, PLXNB1, CTNNB1, SOD2, TRAF6, CDK5RAP3, DRD1, F2, CHAT, IL10, PELP1, CPA2, TNFRSF8, HDAC8, SLC11A1, MUC5AC, AR,
CDC42, CHEK1, IL2RA, IL3, PIK3CG, CD44, ATP10A, GSTZ1, SOCS3, TNNT1, KLK11, SFTPD, KMT5C, KDR, MPO, CLEC2A, RUNDC3B, CD36, ADM2, ABCC2, F10, PTPN1, PNP, DNMT3B, DDX5,
SELL, BRAF, HBFQTL4, PPARGC1A, GPR50, TNFSF12, RHO, ANGPT2, PAK1, ID1, DKK3, CSNK2B, BAP1, STAB1, MARCO, STING1, PTPN11, XPC, PRDX3, INS, C9orf72, ROBO1, RASSF1, POFUT4, THAP1,
RRM1, IDH2, NMUR2, CYP2B6, EBAG9, FOLH1, PSMD10, NOS2, CYP1A2, CCR6, ECD, NCOA1, KRT8, RORC, VCAM1, ACE2, THBS1, ELK1, IL22, UBE3A, SOX2, IL2, GNB2, SMAD5, SLCO1B3,
CYP11B1, CD163, SAA1, HULC, RUVBL2, IL13, CD40LG, STEAP1, ELP3, CXCL1, MIR148B, ITGAV, ADRB2, SLC6A4, CSF1, ERCC5, SCGB2A1, ASIC3, PTH2R, KLF6, PTP4A3, PICALM, SMN2, PDGFRA, TSC1,
CA12, MAPK14, NCOA2, RSAD2, KIF18A, CDKN1C, NAMPT, MIR663A, IL15, MIR122, PKD1, ALOX5, PML, CSF3, STAT5A, ABCC3, AOC3, AQP3, NRG1, FASN, BMP4, INHA, MAP3K3, MAGEA1, MMP8,
GATA1, CYP1A1, CCR5, CIAPIN1, MED14, MIR451A, TGFBI, ALPL, CHI3L1, ASIC1, SLC29A1, F8, CFH, DDX3X, TMPRSS2, CDH1, DNMT1, ACKR3, SCN10A, FGFR4, CACNA1H, PTBP1, SOCS5, MIR133A1, DMPK,
GSTM1, GDF15, PTEN, FOXP1, MYLK, DAXX, TNFRSF21, KLK5, NPW, RNU2-1, CDK5R1, PCA3, PLG, NOG, TPD52, GMNN, VAV1, PCDH10, GPC3, PROKR1, SELP, PTK2, TNFSF13B, TF, UGT2B7,
LDHB, SLC30A8, SLC6A3, CTSG, AGO1, FLOT1, IGLV@, FMR1, C1QBP, NHERF1, MYLIP, MSMB, ERBB2, GJA1, CRYAB, FTO, FLT1, OPRD1, KMT5B, RAD23A, APOB, MAP3K8, ITGA11, ORM2, ABI1,
CYP2D6, SPARC, IGF1R, CST7, RAD51B, CRHR1, TLR1, ACACA, CTNNA3, KLK3, SLC9A1, FGF7, HLA-A, AGR2, L1CAM, STMN1, CAPN10, NCAM1, APC, NEFL, EPCAM, CHRNB2, MIR29A, MGMT, GMPR2,
TNF, CEACAM1, CYSLTR1, IFNLR1, SLC47A2, RRM2, KCNE1, SLC13A1, ATF3, CFTR, PAX2, CDH7, PSMD4, ULBP2, P2RX3, CRABP2, IFNL3, LGALS7, VDR, RBP4, RHOC, DEFA4, PXN, FABP1, EFNB2,
KCNQ1, LTF, RACK1, RAF1, LCN2, PROKR2, PIK3CA, AFM, APLN, TEX101, LGALS3BP, REST, PDGFA, ADRB1, AHR, CLEC4M, PLAC4, STK11, GATA3, UBC, GRIN2A, IDH1, TLR9, LTA, NRAS,
CADM1, IGF2BP3, IFNG, OCRL, F12, TNFRSF1A, CDK5, CA6, WT1, MAD1L1, GRB2, MITF, LMO2, CYP19A1, WNT5A, TNKS, TBX6, MCM7, USP22, PSMB11, SOX4, CDH13, OXTR, XPO1, EN1,
CLDN7, SLC1A5, MDM2, PLSCR1, IL1A, PAX8, TLR4, STIL, BCL2L1, H2AX, ITGB7, NUCB2, SCTR, TIAM1, UBB, DEFB4A, BCL2L11, PROM1, TFRC, MIR15A, DPPA5, C4B, TM2D1, HOXB4, ASNS,
KRT13, CXCR2, EFNB3, TP63, PRKCI, PRNP, SP1, CCL5, TNFRSF11A, LY96, TIMP1, CFI, MME, PAQR5, ESR1, IL6, BCL2, LYZ, UCN2, FLT4, DSCAM, NECTIN1, OLFM4, EEF1A1, NOB1,
CD1D, CAT, NME1, GRN, PRTN3, AOX1, MTRR, OPRM1, RELA, CLDN3, PPP1R1B, MFN2, COL1A1, SLC17A7, CSF2, G6PD, RET, CEACAM5, AKR1C2, BMI1, FN1, RB1, EVC2, WWOX, SLC17A6,
TYMP, HABP2, CAMP, CCN4, MIR146A, MSH2, DCX, MIR221, MAPT, FZD7, CRYGS, CHRNA7, ERBB4, DIABLO, STX18, SFRP1, INHBB, HTR2C, GABARAP, ZEB1, SHARPIN, BTG1, FCGR1A, CHIC2, PDCD1,
NR3C1, ADM, ALB, L1RE1, CNR2, LEP, HDAC6, MTOR, HAVCR1, ALG10B, AMOT, GPR35, GH1, HUNK, BRCA1, SPN, CYP2E1, MIR142, ESM1, PNPLA6, ACKR1, ECE1, IGFBP5, AGO2, S100A9,
HTR1A, JAK2, IGFBP3, ADCY8, FGB, ABCB1, FGFR2, PENK, NDRG1, POU4F1, PCNT, HMGA2, PTHLH, LARS1, SLC2A1, IRAK3, CXCR4, IGF2, EPO, KAT5, PTTG1, ABCA4, MBL2, GJA3, PIEZO2,
GNGT2, NANOG, NTRK2, HSPBP1, CREB3, TNFRSF9, EDN1, LAMC2, TNFRSF10B, PTGS2, SMN1, HSP90AA1, UBA2, GATA2, AKR1C3, PIGF, IDE, ELN, VEGFC, BMP7, CFAP45, PKP3, SERPINB2, BDNF, SOX11,
CD86, ESRRA, CDK1, CIB1, MIR21, CX3CL1, GP1BA, SPINK1, GC, RGS5, P2RX7, TOP2B, UNC5B, KIF5A, FGFR3, TNFSF10, DMKN, NAT2, HSPA4, CDX2, CTSL, MACC1, YWHAB, TCF4, PAQR8,
SRA1, IFNGR1, ALDH1A1, UGCG, CSRP3, ADGRG1, ESR2, NXF1, B2M, TNFRSF11B, CCR2, FGA, TNFRSF1B, CKM, RAB6A, LMNA, NPM1, UNG, FGF10, AFP, DNAH11, DRD3, CDH5, SHBG, CD24,
CTCFL, BMP6, SLC5A8, MIR485, KRT72, HLA-G, IGF1, HNF1A, SERPIND1, MVP, GCG, KCNA1, IFNAR1, TAP1, RUVBL1, HLA-DRB1, SIX1, MIR548C, DMD, CTSD, GAPDH, IL7R, ERCC3, TNFRSF6B, VIM,
MIR222, SLC47A1, TTR, S100A4, ADAM10, TARDBP, RHBDD1, LRTOMT, MLANA, SIRPA, CCAR2, ATP7B, NOX4, MIR421, F9, TGM1, TOP2A, EIF3C, SIGLEC9, ADAMTS13, TPO, HSD11B1, CTSE, GSTT1, EPAS1,
MYH7, CDK4, SLC1A4, IFITM1, CXCL10, ITGB6, BAX, PDPN, MT1A, TOR1A, UCHL1, EIF4E, MTHFR, EZH2, FCGR3B, COL6A1, HAVCR2, IFNA2, HSF1, GRM3, TREM1, F7, DHX36, CAV1, CXCL12,
CDKN1A, FOXO1, SLX4, TNPO1, TNFSF11, MIR191, EDNRA, CYP3A4, NQO1, SNCA, TLR7, MTA1, GRK2, MALAT1, CD99, ITGB1, SMPD1, SNAP25, NPPA, RALBP1, KIF5B, CAPNS1, MCM2, COL6A5, PDGFRB,
ANXA1, TRPC6, PINK1, CPM, TMPRSS15, S100B, GNAS, MYH1, STAR, ALOX15B, NFE2L2, ADRB3, CDKN1B, RAD51C, SOX1, SUN3, MYH2, SIM2, EGFL7, NR1I2, MYH9, ING4, MMP14, RNASE3, BAG1,
A4GALT, SERPINB5, CHRFAM7A, CYP3A5, SFRP4, TRIB1, C3AR1, COL3A1, DNAJC3, MED1, AMBN, SCN5A, MPL, CHRNA4, MIR135B, RAD54L, NOTCH3, PREP, CXCR1, PPARG, CD9, LETMD1, KLK6, KRT7, CLDN1,
SNCG, DNMT3A, ADIPOQ, NR1H3, PANK2, RBFOX3, CR1, GATC, POU5F1, AGER, GTF2F1, GSTM3, GABRB2, PLAU, GZMH, RBBP4, PGF, ANPEP, BARD1, TNFAIP6, DDIT4, HYAL1, MX1, PROS1, EGFR,
F3, CYP2C19, CHMP2B, PTH1R, LCMT2, FSHR, GTF2H4, IL18, BIRC5, IREB2, MIR223, ACTG1, APEX1, MCL1, GABRG2, FRAT1, BCL6, PROCR, MOCS3, MSLN, NOTCH1, ZBP1, TIPE2, ARF6, CD80,
KRT18, FOXO3, PAQR7, STAT1, KIT, SCGB2A2, BMP2, IPO5, ORAI1, CLEC2D, TAP2, COL2A1, ITGAL, AMH, IL17A, EML4, MIR155, MMP2, GPNMB, GZMB, TRPM4, CD14, CD40, PHLDA2, BAGE,
UTF1, RPSA, EP300, RHOA, MUC1, NUP214, DEFT1P, BRINP3, ERCC1, MBD4, SPP1, IL27, PDE4B, CD4, SCRN1, TPH2, HMGA1, TGFB1, CCNB2, PTGER4, KLHL7, CRP, DRD2, ADAM9, PTPRC,
FPR1, PDPK1, EIF2AK2, MAP4, SH2D1A, HMMR, FCER2, MICA, ADGRA3, PLAG1, PUM2, HILPDA, ALK, KCNJ11, CHKA, MC3R, HVCN1, ADRA2B, FGF21, MMP9, ADAM8, GABRA1, SOX7, VCP, CGB3,
ANO1, MARK2, CD38, SYT5, PPP2CA, PDLIM4, CD34, CCN2, TCF7L2, IBSP, ESCO2, ALAD, PCGF2, TGFBR1, AGTR1, TSPY1, TNFSF4, IFNB1, GJB2, HSPD1, ADAM28, ENPP2, CD47, ITIH4, GLO1,
OXT, ALDH2, NOS3, GLI1, YWHAE, SLC6A1, CCL2, IRS2, MAOA, AURKA, MMP21, RPL36, PPIA, HTR2A, CLC, RXFP2, LEF1, MMP1, HCK, AGRP, FCN3, KRT19, CCNB1, APOA1, CCL20,
CBL, TIMP3, NRP1, MAVS, HMOX1, UBE2B, IKBKG, KLK10, BSG, PLAT, NTRK1, PDGFB, ICAM1, OPA1, VASP, ZBTB7A, AIMP1, MBTPS1, KISS1, CNR1, RUNX1, CCND2, GNL3L, TLR3, SMAD1,
MIF, H2AJ, MGP, RXRA, APPL1, SLCO1B1, CCND1, EGF, KCNN4, MIR378A, SLC5A1, RAC1, SFTPB, GFAP, GSTP1, LAMA2, LAMP1, HEY1, ACADVL, SIGLEC1, CD274, CXCL8, SDC1, CCND3, RPS3,
VEGFA, OGT, RPL7, CCS, INHBA, BRI3, IGF2BP1, AGT, ELANE, HGF, OAZ1, CD55, BDKRB2, PI4KA, PRPF31, ITGAX, FADD, NR5A2, PRF1, INSR, SLAMF1, UGT1A1, ERN1, XIST, UCP2,
PCDH17, TGFBR2, FHIT, P2RY12, PIM1, RHEB, SRF, FUT4, AKR1C4, H3-4, CNBP, ZFPM1, CTNND1, TFEB, MLH1, MIA, ADA, DCTN4, BCHE, RIPK1, LIPC, YAP1, MCAM, PF4, FOXP3,
ERCC2, WASF1, MMP3, MFGE8, UGT1A6, SERPINB8, ERBB3, ABCC6, ABCA1, SIRT1, KMT2A, PRKCQ, IFNL4, PSCA, PROX1, MET, CHRNA6, TERT, SOX10, PLK1, RAD51, RDH10, TPX2, TP53, HBA1,
ERG, SLC22A11, CALM1, HMGB2, C3, TST, KRT20, TNNI3, GP6, EFEMP2, HTR1B, MMP12, NTN1, SLC30A10, GRIA2, NOD2, NEWENTRY, SERPINF1, SIM1, MMP7, CD68, DNAJC12, CD209, TYMS, SGCG,
SLC34A2, LIN28A, VWF, RBL2, ERO1A, ITGB3, TCL1A, DAO, BRCA2, CA9, ABCC1, KRT17, AMPD1, TBX21, GRP, LYN, ID2, MAGEA3, ZAP70, MST1R, CGA, NAT1, KRAS, SEPTIN4, PRL,
ZAR1, FCGR2A, RBCK1, SS18, SOST, STAT3, GLCE, MYO18A, HLA-C, MAPK8, CHGA, FASLG, MUC16, SMS, STAT6, BTK, TSPO

Gene list: used
